# type I interferon-mediated signaling pathway (GO:0060337)

Organism: Mus musculus
Source: miEAA, GO Annotations indirect mature

microRNAs (97):
mmu-miR-466h-5p, mmu-miR-1195, mmu-miR-674-5p, mmu-miR-210-3p, mmu-miR-149-5p, mmu-let-7i-5p, mmu-miR-466d-3p, mmu-miR-150-5p, mmu-miR-706, mmu-miR-29a-3p, mmu-miR-875-5p, mmu-miR-5135, mmu-miR-351-5p, mmu-miR-3082-3p, mmu-miR-450b-3p, mmu-miR-669m-5p, mmu-miR-10a-5p, mmu-miR-125a-5p, mmu-miR-133a-3p, mmu-miR-31-5p, mmu-miR-9-5p, mmu-miR-466i-3p, mmu-let-7c-5p, mmu-miR-203-3p, mmu-miR-717,
mmu-miR-1961, mmu-miR-669f-3p, mmu-miR-466d-5p, mmu-miR-10b-5p, mmu-miR-466o-3p, mmu-miR-382-5p, mmu-miR-3100-5p, mmu-miR-15a-5p, mmu-miR-3082-5p, mmu-miR-3102-3p, mmu-miR-29b-3p, mmu-miR-124-3p, mmu-miR-297b-3p, mmu-miR-697, mmu-miR-467g, mmu-miR-23a-3p, mmu-miR-146a-3p, mmu-miR-466g, mmu-miR-466m-5p, mmu-let-7b-5p, mmu-miR-206-3p, mmu-miR-362-3p, mmu-miR-466n-3p, mmu-let-7a-5p, mmu-miR-146a-5p,
mmu-let-7e-5p, mmu-miR-3089-5p, mmu-miR-1953, mmu-miR-3473d, mmu-miR-466f-3p, mmu-miR-466e-3p, mmu-miR-98-5p, mmu-miR-544-5p, mmu-miR-466j, mmu-miR-140-5p, mmu-miR-339-5p, mmu-miR-509-5p, mmu-miR-3097-3p, mmu-let-7d-5p, mmu-miR-466m-3p, mmu-miR-142a-3p, mmu-miR-466l-5p, mmu-miR-574-5p, mmu-miR-665-3p, mmu-miR-19b-3p, mmu-miR-329-3p, mmu-miR-202-3p, mmu-miR-3104-5p, mmu-miR-467f, mmu-miR-155-5p,
mmu-miR-466k, mmu-let-7g-5p, mmu-miR-669m-3p, mmu-miR-22-3p, mmu-miR-1a-3p, mmu-miR-695, mmu-miR-709, mmu-miR-125b-5p, mmu-miR-489-3p, mmu-miR-345-5p, mmu-let-7f-5p, mmu-miR-466i-5p, mmu-miR-466n-5p, mmu-miR-350-3p, mmu-miR-505-5p, mmu-miR-466a-3p, mmu-miR-1894-5p, mmu-miR-29c-3p, mmu-miR-24-3p, mmu-miR-129-5p, mmu-miR-466l-3p, mmu-miR-450b-5p
